CRB1 (Homo sapiens): relations recorded in MSigDB transcription factor motif sets

CRB1 has its expression controlled by FOXF2; FOXO1; FOXO4; GFI1; MYOD1; NHLH1; PAX2; REPIN1; TEF; TFAP4; UBP1.